Organism: Homo sapiens
Source: Probes & Drugs

Targets (7):
- ALDH1A1 (aldehyde dehydrogenase 1 family member A1): biochemical pActivity 6.25
- RAB9A (RAB9A, member RAS oncogene family): biochemical pActivity 5.3
- AMPC: biochemical pActivity 4.6
- MAPT (microtubule associated protein tau): biochemical pActivity 4.75
- FTL (ferritin light chain): biochemical pActivity 4.5
- NPC1 (NPC intracellular cholesterol transporter 1): biochemical pActivity 5.45
- NPSR1 (neuropeptide S receptor 1): biochemical pActivity 5.0

Compound: PD233615
